# GSK1751853A

Organism: Homo sapiens
Source: DSigDB
Evidence: kinase inhibitor profiling, GSK panel

Targets (3):
- IGF1R (insulin like growth factor 1 receptor): 12.32% of control activity at 1uM
- INSR (insulin receptor): 11.83% of control activity at 1uM
- PTK2B (protein tyrosine kinase 2 beta): 6.6% of control activity at 1uM
